# respiratory electron transport chain

Organism: Aspergillus nidulans FGSC A4
Source: Gene Ontology annotations
Aspect: biological process
Evidence codes: IBA biological aspect of ancestor; IEA electronic annotation

A process in which a series of electron carriers operate together to transfer electrons from donors such as NADH and FADH2 to any of several different terminal electron acceptors to generate a transmembrane electrochemical gradient.

Genes annotated directly: involved in, IBA (4):
ANIA_07497 ANID_20014 sdh2 ANID_20002

Genes annotated directly: involved in, IEA (8):
ANIA_00394, ANIA_00403, ANIA_04977, ANIA_05971, ANIA_08525, ANIA_09315, ANID_20005, ANID_20012

Further genes annotated to more specific terms (34):
ANID_20001 ANIA_11347 ANID_20007 ANIA_06077 ANIA_02414 ANIA_05969 ANIA_01063 ANID_20008 ANIA_02916 cycA ANIA_05597 rip1 ANIA_07629 ANIA_08273 ANIA_04288 ANIA_08118 ANIA_00357 ANIA_04388 ANIA_03467 ANIA_10553 ANIA_10585 lbsA ANIA_08793 ANIA_02316 ANIA_00896
ANIA_03922 ANIA_04164 ANIA_07500 ANIA_05703 ANID_20019 ANID_20000 ANIA_05670 ANID_20018 cox5b

Identifier: GO:0022904
Synonyms: electron transfer
Parent terms: is a electron transport chain; part of cellular respiration
Child terms with annotated genes: aerobic electron transport chain (36); ATP synthesis coupled electron transport (36)
